Organism: Homo sapiens
Source: Harmonizome dataset MW Enzyme Metabolite Associations
Set type: metabolite
Association: protein-metabolite associations from low-throughput or high-throughput metabolomics studies
Measurement: association by data aggregation

Genes (15):
RRM2, NME4, NME2, PFKP, NME1, CMPK1, RRM1, NME6, ENTPD8, CMPK2, PFKM, DOLK, NME1-NME2, PFKL, RRM2B

Set: CDP
A pyrimidine ribonucleoside 5'-diphosphate having cytosine as the nucleobase. (Chemical Entities of Biological Interest Ontology, CHEBI_17239)
Link: https://www.kegg.jp/entry/C00112
